Set: ERBB2 signaling pathway (GO:0038128)
Species: Danio rerio
Database: FishEnrichr library GO Biological Process GeneRIF Predicted zscore
Set type: genes predicted for the term from their co-expression with genes already linked to it

Genes (105):
- abcc6a (ATP binding cassette subfamily C member 6a)
- adgra2 (adhesion G protein-coupled receptor A2)
- amotl2a (angiomotin like 2a)
- and1 (actinodin1)
- and2 (actinodin2)
- ano1a (anoctamin 1, calcium activated chloride channel a)
- aqp3a (aquaporin 3a)
- atp1a1a.5 (ATPase Na+/K+ transporting subunit alpha 1a, tandem duplicate 5)
- cav1 (caveolin 1)
- cavin1b (caveolae associated protein 1b)
- ccdc80 (coiled-coil domain containing 80)
- cd2ap (CD2 associated protein)
- cldnb (claudin b)
- col12a1a (collagen, type XII, alpha 1a)
- col12a1b (collagen, type XII, alpha 1b)
- col18a1a (collagen type XVIII alpha 1 chain a)
- col1a1a (collagen, type I, alpha 1a)
- col1a1b (collagen, type I, alpha 1b)
- creb3l2 (cAMP responsive element binding protein 3 like 2)
- ctsk (cathepsin K)
- disp1 (dispatched RND transporter family member 1)
- dlx3b (distal-less homeobox 3b)
- dusp6 (dual specificity phosphatase 6)
- erbb2 (erb-b2 receptor tyrosine kinase 2)
- erbb3a (erb-b2 receptor tyrosine kinase 3a)
- erbb3b (erb-b2 receptor tyrosine kinase 3b)
- fbln1 (fibulin 1)
- fbn3 (fibrillin 3)
- fgfr2 (fibroblast growth factor receptor 2)
- foxq1a (forkhead box Q1a)
- foxq1b (forkhead box Q1b)
- furina (furin, paired basic amino acid cleaving enzyme a)
- fzd2 (frizzled class receptor 2)
- gna12a (G protein subunit alpha 12a)
- grhl1 (grainyhead like transcription factor 1)
- hmcn2 (hemicentin 2)
- hspg2 (heparan sulfate proteoglycan 2)
- ihha (Indian hedgehog signaling molecule a)
- il6st (interleukin 6 cytokine family signal transduce)
- inppl1a (inositol polyphosphate phosphatase like 1a)
- ism1 (isthmin 1)
- itga8 (integrin subunit alpha 8)
- itgb1a (integrin subunit beta 1a)
- jag1b (jagged canonical Notch ligand 1b)
- jupa (junction plakoglobin a)
- kank3 (KN motif and ankyrin repeat domains 3)
- kdr (kinase insert domain receptor (a type III receptor tyrosine kinase))
- kitlga (kit ligand a)
- klf4 (KLF transcription factor 4)
- klf6a (KLF transcription factor 6a)
- klf9 (KLF transcription factor 9)
- kremen1 (kringle containing transmembrane protein 1)
- krt8 (keratin 8)
- lrp5 (low density lipoprotein receptor-related protein 5)
- ltbp3 (latent transforming growth factor beta binding protein 3)
- lum (lumican)
- macf1a (microtubule actin crosslinking factor 1a)
- met (MET proto-oncogene, receptor tyrosine kinase)
- mmp11a (matrix metallopeptidase 11a)
- mmp14a (matrix metallopeptidase 14a (membrane-inserted))
- mmp14b (matrix metallopeptidase 14b (membrane-inserted))
- mmp15b (matrix metallopeptidase 15b)
- mmp2 (matrix metallopeptidase 2)
- myh10 (myosin, heavy chain 10, non-muscle)
- myh9a (myosin, heavy chain 9a, non-muscle)
- myo18aa (myosin XVIIIAa)
- myo18ab (myosin XVIIIA b)
- myo1b (myosin IB)
- myo1cb (myosin Ic, paralog b)
- myo1ea (myosin IEa)
- myo5b (myosin VB)
- net1 (neuroepithelial cell transforming 1)
- nox1 (NADPH oxidase 1)
- pdgfra (platelet-derived growth factor receptor, alpha polypeptide)
- pdgfrb (platelet-derived growth factor receptor, beta polypeptide)
- piezo1 (piezo type mechanosensitive ion channel component 1 (Er blood group))
- pkd2 (polycystic kidney disease 2)
- plxnb2a.1 (plexin b2a, tandem duplicate 1)
- ppp2r3a (protein phosphatase 2, regulatory subunit B'', alpha)
- prdm5 (PR domain containing 5)
- quob (quattro b)
- rock2a (rho-associated, coiled-coil containing protein kinase 2a)
- sdc2 (syndecan 2)
- sec24d (SEC24 homolog D, COPII coat complex component)
- slc20a1b (solute carrier family 20 member 1b)
- slc26a2 (solute carrier family 26 member 2)
- slc9a3.2 (solute carrier family 9 member A3, tandem duplicate 2)
- sox9a (SRY-box transcription factor 9a)
- sparc (secreted protein, acidic, cysteine-rich (osteonectin))
- stat3 (signal transducer and activator of transcription 3 (acute-phase response factor))
- svep1 (sushi, von Willebrand factor type A, EGF and pentraxin domain containing 1)
- tfap2c (transcription factor AP-2 gamma (activating enhancer binding protein 2 gamma))
- tgfb1a (transforming growth factor, beta 1a)
- tgfb3 (transforming growth factor, beta 3)
- thbs4b (thrombospondin 4b)
- tp53bp2a (tumor protein p53 binding protein, 2a)
- tp63 (tumor protein p63)
- trpv4 (transient receptor potential cation channel, subfamily V, member 4)
- vap (vascular associated protein)
- vclb (vinculin b)
- vgll4b (vestigial-like family member 4b)
- wls (Wnt ligand secretion mediator)
- wnt5b (wingless-type MMTV integration site family, member 5b)
- wnt9b (wingless-type MMTV integration site family, member 9B)
- wwtr1 (WW domain containing transcription regulator 1)
